Organism: Mus musculus
Source: MSigDB 2026.2.Mm, Mammalian Phenotype Ontology

Members (27):
Adcy6 Adm Agt Agxt Aprt Arhgdia Asl Braf Col4a4 Crim1 Guca2b Hnf1a Hp Kcnk5 Lepr Lin7c Mas1 Pik3c2a Slc12a1 Slc14a1 Slc23a1 Slc4a1 Slc5a2 Tnfaip2 Umod
Vav2 Vav3

Gene set: MP_ABNORMAL_RENAL_FILTRATION_RATE
altered ability of the kidneys to remove substances from the plasma for excretion in a specific period of time
Exact source: MP:0005556
